Phenotype: Social and occupational deterioration
Species: Homo sapiens
Database: Human Phenotype Ontology gene annotations
Identifier: HP:0007086
Parent terms: is a Mental deterioration

Genes with this phenotype in their diseases (13):
- CHI3L1 (chitinase 3 like 1): schizophrenia (OMIM:181500)
- CREBBP (CREB binding lysine acetyltransferase): Rubinstein-Taybi syndrome due to CREBBP mutations (ORPHA:353277, frequent); Rubinstein-Taybi syndrome due to 16p13.3 microdeletion (ORPHA:353281, frequent)
- HTR2A (5-hydroxytryptamine receptor 2A): schizophrenia (OMIM:181500)
- SYN2 (synapsin II): schizophrenia (OMIM:181500)
- EP300 (EP300 lysine acetyltransferase): Rubinstein-Taybi syndrome due to EP300 haploinsufficiency (ORPHA:353284, frequent)
- MTHFR (methylenetetrahydrofolate reductase): schizophrenia (OMIM:181500)
- GRIN2A (glutamate ionotropic receptor NMDA type subunit 2A): Landau-Kleffner syndrome (ORPHA:98818, frequent)
- DRD3 (dopamine receptor D3): schizophrenia (OMIM:181500)
- APOL2 (apolipoprotein L2): schizophrenia (OMIM:181500)
- DAOA (D-amino acid oxidase activator): schizophrenia (OMIM:181500)
- RTN4R (reticulon 4 receptor): schizophrenia (OMIM:181500)
- MAPT (microtubule associated protein tau): Classic progressive supranuclear palsy syndrome (ORPHA:240071, occasional)
- DISC2 (disrupted in schizophrenia 2): schizophrenia (OMIM:181500)
